Organism: Homo sapiens
Source: Human Reference Atlas ASCT+B tables
Organ: allen brain
References: Siletti, Kimberly et al. 2022. "Transcriptomic diversity of cell types across the adult human brain." bioRxiv. https://doi.org/10.1101/2022.10.12.511898; https://doi.org/10.1101/2022.10.12.511898

Gene markers (2):
LAMA2 LINC01727

Cell type: Bgl_51, allen brain
Located in: cerebellum
